# asparaginase activity (GO:0004067)

Organism: Danio rerio
Source: FishEnrichr library GO Molecular Function 2018
Set type: genes annotated to a Gene Ontology molecular function

Genes (9):
aga, aspg, asrgl1, si:ch211-209a2, si:ch211-256m1, si:dkey-103j14, si:dkey-9i23, tasp1, zgc:153169
